Phenotype: abnormal coping response
Species: Rattus norvegicus
Database: Rat Genome Database, Mammalian Phenotype annotations
Description: altered ability to respond productively to a stressful situation or stimulus, or failure to seek pleasurable stimuli
Identifier: MP:0003062
Parent terms: is a abnormal depression-related behavior
Child terms with annotated genes: increased coping response (2)

Genes whose perturbation gives this phenotype (1):
- Adcy3 (adenylate cyclase 3): PMID:39632398

Further genes annotated to more specific terms (2):
- Nr3c1 (nuclear receptor subfamily 3, group C, member 1)
- Oprl1 (opioid related nociceptin receptor 1)
